Organism: Drosophila melanogaster
Source: Gene Ontology annotations
Aspect: biological process
Evidence codes: IMP mutant phenotype

Genes annotated directly (5):
- Brca2 (BRCA2, DNA repair associated): involved in, IMP PMID:18266476
- okr (okra): involved in, IMP PMID:9732269
- PolD3 (DNA polymerase delta subunit 3): involved in, IMP PMID:22532806
- PolZ1 (DNA polymerase zeta subunit 1): involved in, IMP PMID:22532806
- Rev1 (DNA polymerase Rev1): involved in, IMP PMID:22532806

GO term: DNA synthesis involved in double-strand break repair via homologous recombination
The synthesis of DNA that contributes to the process of double-strand break repair via homologous recombination.
Identifier: GO:0043150
Parent terms: is a DNA synthesis involved in DNA repair; part of double-strand break repair via homologous recombination
